Gene list: INO80D
Species: Homo sapiens
Database: Harmonizome dataset Pathway Commons Protein-Protein Interactions
Description: INO80 complex subunit D.  (NCBI Entrez Gene Database, 54891)
Link: http://www.ncbi.nlm.nih.gov/gene/54891
Set type: interacting protein
Association: protein-protein associations from low-throughput or high-throughput protein-protein interaction data
Measurement: association by data aggregation

Genes (44):
ACTL6A ACTR5 ACTR8 ADRM1 INO80 INO80B INO80C INO80E MCRS1 NFRKB PSMA1 PSMA2 PSMA3 PSMA4 PSMA5 PSMA6 PSMA7 PSMB1 PSMB2 PSMB4 PSMB5 PSMB6 PSMC1 PSMC2 PSMC3
PSMC4 PSMC5 PSMC6 PSMD1 PSMD11 PSMD12 PSMD13 PSMD14 PSMD2 PSMD3 PSMD4 PSMD6 PSMD7 PSMD8 RUVBL1 RUVBL2 TFPT UCHL5 YY1
